Pulmonary cyst
Homo sapiens, Human Phenotype Ontology gene annotations

A round circumscribed space within a lung that is surrounded by an epithelial or fibrous wall of variable thickness. A cyst usually has a thin and regular wall (less than 2 mm) and contains air, although some may contain fluid.

Identifier: HP:0032445
Synonyms: Lung cyst
Parent terms: is a Abnormal lung morphology
Child terms with annotated genes: Multiple pulmonary cysts (23); Pulmonary pneumatocele (4); Bronchogenic cyst (2)

Genes with this phenotype in their diseases (3):
- AKT1 (AKT serine/threonine kinase 1): Proteus syndrome (ORPHA:744, frequent)
- DICER1 (dicer 1, ribonuclease III): global developmental delay - lung cysts - overgrowth - Wilms tumor syndrome (OMIM:618272, 2/2)
- STAT3 (signal transducer and activator of transcription 3): hyper-IgE recurrent infection syndrome 1, autosomal dominant (OMIM:147060, 47/63)

Genes in whose patients this phenotype was looked for and not seen (1):
- PRDM10 : Birt-Hogg-Dube syndrome 2 (OMIM:620459, 0/3)

Further genes annotated to more specific terms (27):
WNT4, ABCA3, SREBF1, DPP9, PI4KA, MUC5B, PARN, CFAP221, ATP11A, FLCN, TERT, TERC, RTEL1, DSP, SFTPC, PRDM10, YARS1, STN1, PTEN, SFTPA1, DOCK8, SFTPA2, CCR2, FAM13A, ARPC5,
TTC7A, IL6ST
